Gene list: eosinophils
Species: Homo sapiens
Database: Harmonizome dataset GAD Gene-Disease Associations
Set type: disease
Association: gene-disease associations curated from genetic association studies
Measurement: genetic association by data aggregation from genome-wide association and other genetic association studies

Genes (44):
CARM1, PCNX2, TTC27, SORCS2, SCHIP1, PDE9A, C19orf38, SLC9A4, ANLN, UBASH3A, ULK4, RBFOX1, PTPRD, GLIS3, CDH2, DOCK2, PHACTR2, MEIS2, RBM18, ROBO2, PDE11A, TNXB, SGCZ, DAB1, ABCA1,
FAM149A, ERC2, SH2B3, TTC7A, SNTG2, CDH11, FOXP1, CARINH, WDR36, MTHFD1, GRIN2A, SMARCA4, DNMT3B, IL33R, STYK1, SYN3, MPPED2, NFATC1, SOCS6
